# ZNF398 (zinc finger protein 398)

Organism: Homo sapiens
Source: ChEA3 tissue library, breast
Content: genes co-expressed with the factor in samples of this tissue

Co-expressed genes (299):
RBAK, NSD1, RBM12B, KLHL11, ZBTB21, SCAF8, SGPL1, MED13, GAPVD1, ZNF12, LMBR1, HECTD1, LMTK2, CBLL1, PRR14L, STARD7, ZFP62, MGA, CLOCK, ARID2, GTF2I, CHD8, AP1G1, ZNF510, ZNF629,
ANKRD18EP, AP4E1, PTBP3, SP3, SF3B3, ATAD2B, CCNT1, ALMS1, SP1, KDM5B, ANKIB1, HELZ, UBR3, ZBTB6, UBE4A, ZNF217, ZNF572, BAG5, ERCC6L2, NUP205, ARHGAP35, ZNF507, ZBED6, BIRC6, ATMIN,
DDX6, ZBTB24, PPP6R3, MCM9, RBM15, INTS2, PAXIP1, CAND1, GAN, DICER1, ZKSCAN2, SLC38A1, CEP350, RNF169, GTF3C4, HAPSTR1, SPOPL, RANBP2, WASL, TOP2B, ZBTB11, ZNF627, CAMSAP1, ASXL2, GSK3B,
TLK2, SMG8, HIPK1, RBM12, ZNF460, CPNE3, GRHL2, DYRK2, MYO5C, LNX2, SACK1B, ZBTB33, NCOA3, PUS7, ASB7, BCLAF1, NRIP1, SIX4, RNF32, RAB22A, CHD6, PPP1R15B, ZFP1, SIN3A, CCDC6,
FAM199X, DCTN5, HACD3, KAT14, SLC9A2, APPBP2, SETDB1, ZBTB39, RPS6KB1, ZMYM2, TMCC1, RGS9BP, EPB41L5, ARFGEF2, CBX5, DMXL2, CNOT1, ZMYND11, WAPL, MAP3K2, RLIM, FAM185A, POLR3C, ATXN1L, LATS1,
NBN, ATXN7, SOCS4, ZDHHC20, CSTF1, ATG2B, TMED8, ICE1, KDM3B, ZNF148, CSDE1, PMS2, PSPC1, HEATR6, ZNF845, HUWE1, RALGAPA1, TSPYL1, EIF4B, FUBP1, XPO4, BRIP1, PDIK1L, SIKE1, JADE3,
POGK, TRPM7, ELK4, USP38, MAP4K3, DIDO1, TRIM37, WDR20, TRRAP, PARG, DDI2, ZNF138, CCDC121, FEM1B, PIK3R4, LARP4, CLTC, SELENOI, BRWD1, NRCAM, ATP9A, PALB2, CREB1, TYW2, USP3,
TICRR, ZBTB41, BRCA2, ZNF484, THUMPD3, RLF, LARP4B, ESRP1, STYX, STRBP, IREB2, TRAPPC10, USP32, ZNF260, DMXL1, TADA1, STX17, CEP192, ZNF280C, GEN1, MAP7, ATR, LRRC58, BAGE2, LRBA,
ZSCAN21, TMEM184C, MIER3, DIP2B, RINT1, SPAST, ADAMTS19, NAPEPLD, APC, TPTE, PIK3R3, ZDHHC23, NRAS, UBN2, ARPP19, ZBTB10, CMTR2, PEX13, BTBD7, ZNF286A, WDR33, USP37, MSH6, SLC39A9, ZNF786,
RBM27, OTUD6B, CRYZP1, WDFY3, PURB, NMD3, ZBTB1, FBXO21, FANCM, VCPIP1, TOGARAM1, PHLPP2, COG5, ZSWIM5, TNPO3, CMTM4, PPM1D, ASH1L, ZNF654, TBC1D5, SLC2A3P4, RNF139, AKAP11, VANGL1, SAP130,
DDX20, ZNF184, H4C5, LEO1, DHX40, RP11-146B14.1, LRRC1, RIF1, ZNF252P, ZNF254, TRIM24, ACBD5, COG3, ZNF800, TBC1D30, STAG1, B3GALNT1, ZBTB9, BCAS3, ZNF322, STX6, ZNF79, PRMT6, IDE, CCDC117,
PRELID3B, TJP1, MIB1, NR2C2, CCDC47, KMT5B, SETX, DTNA, TASOR2, NCBP1, PPP1R3D, USP34, FREM2, TTF2, SLC25A24, UBR5, GRIP1, GTF3C1, SENP1, ARHGAP12, CCSER1, PSMD6, TET2, LMBRD2
